Organism: Rattus norvegicus
Source: Gene Ontology annotations
Aspect: biological process
Evidence codes: IEA electronic annotation; ISO sequence orthology; ISS sequence or structural similarity

Genes annotated directly (5):
- Rab27a (RAB27A, member RAS oncogene family): acts upstream of or within, ISO
- Snap23 (synaptosome associated protein 23): involved in, ISS; ISO
- Stx11 (syntaxin 11): acts upstream of or within, ISO | involved in, IEA; ISO
- Stxbp2 (syntaxin binding protein 2): involved in, ISS; ISO
- Vamp8 (vesicle-associated membrane protein 8): involved in, ISS; ISO

GO term: cytotoxic T cell degranulation
The regulated exocytosis of secretory granules containing preformed mediators such as perforin and granzymes by a cytotoxic T cell.
Identifier: GO:0043316
Synonyms: cytotoxic T cell granule exocytosis; cytotoxic T lymphocyte degranulation; cytotoxic T lymphocyte granule exocytosis; cytotoxic T-cell degranulation; cytotoxic T-cell granule exocytosis; cytotoxic T-lymphocyte degranulation
Parent terms: is a leukocyte degranulation; part of T cell mediated cytotoxicity; part of T cell activation involved in immune response
